GO term: positive regulation of mitotic cell cycle
Species: Saccharomyces cerevisiae S288C
Database: Gene Ontology annotations
Description: Any process that activates or increases the rate or extent of progression through the mitotic cell cycle.
Identifier: GO:0045931
Synonyms: positive regulation of mitotic cell cycle progression; positive regulation of progression through mitotic cell cycle; up regulation of progression through mitotic cell cycle; up-regulation of progression through mitotic cell cycle; upregulation of progression through mitotic cell cycle
Parent terms: is a regulation of mitotic cell cycle; is a positive regulation of cell cycle
Regulates: positively regulates mitotic cell cycle
Child terms with annotated genes: positive regulation of mitotic cell cycle phase transition (39); positive regulation of mitotic cell cycle DNA replication (3); negative regulation of mitotic DNA damage checkpoint (4)
Aspect: biological process
Evidence codes: IMP mutant phenotype

Genes annotated directly (2):
- CDC28 (cyclin-dependent serine/threonine-protein kinase CDC28): involved in, IMP PMID:2165600; IMP PMID:7002718
- IRC15 (Irc15p): involved in, IMP PMID:19285398

Further genes annotated to more specific terms (46):
APC11, APC5, CCR4, CDC16, CDC20, CDC23, CDC25, CDC55, CDH1, CLB1, CLB2, CLB5, CLB6, CLN1, CLN2, CLN3, CYS4, DBF4, DCR2, ESP1, FIN1, FKH1, FKH2, FMP45, GID8,
GLC7, IGO1, IGO2, LTE1, MIH1, MND2, MSA1, NUD1, PPH3, PSY2, PSY4, RIM15, SDA1, SLK19, SPO12, TEM1, WHI3, WHI5, XRN1, ZDS1, ZDS2
